# abnormal bile color

Organism: Mus musculus
Source: Mouse Genome Informatics, Mammalian Phenotype annotations of single-gene genotypes

any change in the color of the bile from the normal yellowish brown or green

Genes whose perturbation gives this phenotype (4):
- Abcg2 (ATP binding cassette subfamily G member 2 (Junior blood group)): Abcg2<tm1Ahs>/Abcg2<tm1Ahs> PMID:12429862
- Blvra (biliverdin reductase A): Blvra<tm1.1Rsto>/Blvra<tm1.1Rsto> PMID:29195835
- Pzp2 (PZP alpha-2-macroglobulin like 2): Pzp<tm1Vln>/Pzp<tm1Vln> PMID:7544347
- Sik3 (SIK family kinase 3): Sik3<tm1Htake>/Sik3<tm1Htake> PMID:22662228

Identifier: MP:0000341
Synonyms: abnormal bile colour
Parent terms: is a abnormal gallbladder physiology
